Organism: Danio rerio
Source: Gene Ontology annotations
Aspect: molecular function
Evidence codes: IEA electronic annotation

Genes annotated directly (1):
- ephx5: enables, IEA

GO term: cis-stilbene-oxide hydrolase activity
Catalysis of the reaction: cis-stilbene oxide + H2O = (+)-(1R,2R)-1,2-diphenylethane-1,2-diol.
Identifier: GO:0033961
Parent terms: is a epoxide hydrolase activity
